Scavenging by Class H Receptors
Rattus norvegicus, Reactome, Enrichment Map gene sets

Identifier: R-RNO-3000497.1
Note: members projected from human orthologs

Genes (3):
Apob Sparc Stab1
